Disease: neuroblastoma
Species: Xenopus laevis
Database: Alliance of Genome Resources disease annotations
Description: An autonomic nervous system neoplasm that derives from immature nerve cells.
Identifier: DOID:769
Synonyms: neuroblastomas
Parent terms: is a autonomic nervous system neoplasm; is a Primitive Peripheral Neuroectodermal Tumors; is a Neuroblastic Tumor
Child terms with annotated genes: olfactory neuroblastoma (2)
Evidence codes: IEA electronic annotation

Associated genes (38):
- pecam1.S (platelet and endothelial cell adhesion molecule 1 S homeolog): implicated via orthology, IEA based on PECAM1 (Hsa)
- alkal1.L (fALK and LTK ligand 1 L homeolog): implicated via orthology, IEA based on ALKAL1 (Hsa)
- arid1b.L (AT-rich interaction domain 1B L homeolog): implicated via orthology, IEA based on ARID1B (Hsa)
- snrpe.L (small nuclear ribonucleoprotein polypeptide E L homeolog): marker via orthology, IEA based on SNRPE (Hsa)
- nodal.S (nodal growth differentiation factor S homeolog): marker via orthology, IEA based on NODAL (Hsa)
- kif1b.S (kinesin family member 1B S homeolog): implicated via orthology, IEA based on KIF1B (Hsa)
- arid1a.S (AT-rich interaction domain 1A S homeolog): implicated via orthology, IEA based on ARID1A (Hsa)
- alk.S (ALK receptor tyrosine kinase S homeolog): implicated via orthology, IEA based on ALK (Hsa)
- alkal2.S (ALK and LTK ligand 2 S homeolog): implicated via orthology, IEA based on ALKAL2 (Hsa)
- chaf1a.S (chromatin assembly factor 1 subunit A S homeolog): implicated via orthology, IEA based on CHAF1A (Hsa) | marker via orthology, IEA based on CHAF1A (Hsa)
- alox5ap.L (arachidonate 5-lipoxygenase activating protein L homeolog): marker via orthology, IEA based on ALOX5AP (Hsa)
- mtfp1.L (mitochondrial fission process 1 L homeolog): marker via orthology, IEA based on MTFP1 (Hsa)
- mycn.L (MYCN proto-oncogene, bHLH transcription factor L homeolog): implicated via orthology, IEA based on MYCN (Hsa)
- tp73.S (tumor protein p73 S homeolog): implicated via orthology, IEA based on TP73 (Hsa)
- alk.L (ALK receptor tyrosine kinase L homeolog): implicated via orthology, IEA based on ALK (Hsa)
- ntrk1.L (neurotrophic receptor tyrosine kinase 1 L homeolog): marker via orthology, IEA based on NTRK1 (Hsa)
- nodal.L (nodal growth differentiation factor L homeolog): marker via orthology, IEA based on NODAL (Hsa)
- phox2b.L (paired like homeobox 2B L homeolog): implicated via orthology, IEA based on PHOX2B (Hsa)
- ntrk1.S (neurotrophic receptor tyrosine kinase 1 S homeolog): marker via orthology, IEA based on NTRK1 (Hsa)
- mycn.S (MYCN proto-oncogene, bHLH transcription factor S homeolog): implicated via orthology, IEA based on MYCN (Hsa)
- alkal1.S (ALK and LTK ligand 1 S homeolog): implicated via orthology, IEA based on ALKAL1 (Hsa)
- tp73.L (tumor protein p73 L homeolog): implicated via orthology, IEA based on TP73 (Hsa)
- chaf1a.L (chromatin assembly factor 1 subunit A L homeolog): implicated via orthology, IEA based on CHAF1A (Hsa) | marker via orthology, IEA based on CHAF1A (Hsa)
- arid1a.L (AT-rich interaction domain 1A L homeolog): implicated via orthology, IEA based on ARID1A (Hsa)
- pecam1.L (platelet and endothelial cell adhesion molecule 1 L homeolog): implicated via orthology, IEA based on PECAM1 (Hsa)
- igf1r.S (insulin like growth factor 1 receptor S homeolog): implicated via orthology, IEA based on IGF1R (Hsa)
- igf1r.L (insulin like growth factor 1 receptor L homeolog): implicated via orthology, IEA based on IGF1R (Hsa)
- phox2b.S (paired like homeobox 2B S homeolog): implicated via orthology, IEA based on PHOX2B (Hsa)
- alkal2.L (ALK and LTK ligand 2 L homeolog): implicated via orthology, IEA based on ALKAL2 (Hsa)
- snrpe.S (small nuclear ribonucleoprotein polypeptide E S homeolog): marker via orthology, IEA based on SNRPE (Hsa)
- scnn1a.L (sodium channel, non voltage gated 1 alpha subunit L homeolog): marker via orthology, IEA based on SCNN1A (Hsa)
- scnn1a.S (sodium channel, non voltage gated 1 alpha subunit S homeolog): marker via orthology, IEA based on SCNN1A (Hsa)
- kif1b.L (kinesin family member 1B L homeolog): implicated via orthology, IEA based on KIF1B (Hsa)
- nsd1.L (nuclear receptor binding SET domain protein 1 L homeolog): implicated via orthology, IEA based on NSD1 (Hsa)
- nkain2.L (Sodium/potassium transporting ATPase interacting 2 L homeolog): marker via orthology, IEA based on NKAIN2 (Hsa)
- alox5ap.S (arachidonate 5-lipoxygenase activating protein S homeolog): marker via orthology, IEA based on ALOX5AP (Hsa)
- arid1b.S (AT-rich interaction domain 1B S homeolog): implicated via orthology, IEA based on ARID1B (Hsa)
- nsd1.S (nuclear receptor binding SET domain protein 1 S homeolog): implicated via orthology, IEA based on NSD1 (Hsa)

Further genes annotated to more specific terms (2):
hif1a.L, hif1a.S
